increased splenocyte proliferation
Mus musculus (genes given as human orthologs), Harmonizome dataset MPO Gene-Phenotype Associations

increase in the expansion rate of a splenocyte cell population by cell division (Mammalian Phenotype Ontology, MP_0009336)

Link: http://www.informatics.jax.org/searches/Phat.cgi?id=MP:0009336
Set type: phenotype
Association: gene-phenotype associations from phenotyping studies of knockout mice
Measurement: association by various assays depending on phenotype

Genes (14):
RNF128 TIMD4 TNFRSF9 TP53 POMC CD28 OPRM1 PTPN6 CDKN2A EEF1E1 FLG IFNG CCNE1 IFNGR1
